# DBP (D-box binding PAR bZIP transcription factor)

Organism: Homo sapiens
Source: ChEA3 tissue library, circulatory
Content: genes co-expressed with the factor in samples of this tissue

Co-expressed genes (300):
ZNF713 ZKSCAN3 ZNF665 RP11-586D19.1 KCNJ15 FOXP1 PLEKHA3 NANOG NCALD HCAR1 NOS1 CYP4F8 FBXO27 SH2D3A CHRNA7 METTL21A CHST12 LILRA2 UPB1 FRRS1L MYCBPAP KIF6 WDR31 TRIM73 RHD
TMEM266 GPM6A RP11-111M22.2 ZNF345 KCNA7 ZC3H12D SPIRE2 SPIB SVOP ZNF556 ZNF660 GDPGP1 TCEANC CTC-281F24.3 SAG SHOX TMEM213 NPFFR1 FLVCR1 LRRC74B TCF23 ZNF383 EML6 SLC24A4 C5AR2
CAPS SCIN FAM227A ZNF969P TSPAN10 ZNF396 ZNF766 C3orf62 BMPR1B ZNF835 YWHAQP5 TMC4 CDH7 CACNA1A KLHL33 AP4S1 RP11-1016B18.1 RASSF6 AC010287.1 ZNF382 RP11-38O23.4 DUSP28 NPM1P40 PTAFR IL15
CA5A TSLIG3C ZNF121 ZNF273 INAVA ACSL6 DISP2 WDR17 ZNF7 SLC27A5 GPLD1 ZNF101 TNFSF13B CFAP97D1 OPRD1 AP003068.18 HERC2P8 RP11-217O12.1 GPR83 ZNF793 CROCCP3 CFAP68 HERC2P5 SFI1 NEK5
SLC30A4 TRIM13 GIPR SUZ12P1 CATSPERG CXCL14 RNF157 CYP3A5 AC156455.2 LRTOMT FBXO48 AC016712.1 ZNF385C MOGAT3 PGBD4 NEUROD1 SLC14A2 C15orf40 ZNF302 FZD3 FAM221A ZNF527 HYKK PCDHB13 MARVELD2
ATAD3C PLA2G2D ZNF566 CYP1A2 PCBD2 ZNF674 GREB1 SPN RO60 WDR93 RFFL GNG4 MCF2L2 CNNM2 RPS6KA5 ZNF652 CDC20B TOGARAM2 ZNF8 WDR97 ZNF430 ZNF891 ZFP82 HLA-DQA1 ZNF43
PRRG3 ZNG1C FGF23 IPO5P1 MLLT3 MRPS17P1 RSKR ZNF70 SLITRK5 FCAR PCDHA9 MYO15A MLANA ZNF493 TNRC6B CCDC40 SLC13A5 RP4-701O16.5 GMFB KIR3DX1 DNAAF1 ANKS4B FAM186A PSD4 PRAM1
RNF125 MAS1 SRARP MDM4 AUTS2 SEC14L6 TLCD2 NUGGC SDK2 EXPH5 BACH2 SYCP3 FBXL20 C16orf54 ZNF554 SLC4A5 VWA5B1 FOXL2NB SEC14L5 RP11-515E23.1 PLA2G4D ZNF253 TRAPPC2 C2 GCNT3
SLC36A2 SLC35E3 DMAC2L RP11-10O17.1 RP11-229P13.2 GPR85 SSTR2 MARVELD3 BCL2L15 MEIOC RP11-762H8.2 DNASE1 PLEKHD1 CD226 PIAS2 PLXDC1 CADM1 NEUROD2 MAPT ELAPOR1 CATSPER2 CAMK1D MACC1 HYCC2 VENTX
ETNK1 ADGRF1 TFAP4 ZNF540 ETFBKMT SRGAP3 RASGRP4 CCR4 TBC1D7 ZNF785 GSDMA XPNPEP3 ADGRD2 RP11-58E21.1 PRDM7 SMYD4 FUT2 NCMAP BTBD7P1 CTRC CCDC88B SMIM31 GRAMD4P3 SLC15A1 PRSS27
TRMT10B HVCN1 PROM2 CHDH RFTN2 BDH1 CFAP74 TTYH1 ERBB3 PSG2 PARD6B CTD-2521M24.4 MDS2 NT5DC3 SHISAL2A CFAP92 ZNF875 FCRL2 RNF168 UQCRHL KCNJ3 RP11-231P20.2 PAX5 SCN3B FBXL18
RAB12 SPRYD4 STAG3L3 PCDHB11 GYG2P1 RIPOR2 HINFP ERO1B ZBTB8A RP11-153I24.5 TRIM72 ZNF774 BCORP1 RHBG RP5-1198O20.5 ACSF3 SRGAP1 RAD54L2 GON4L ZBTB8B MPLKIP RC3H1 WFDC1 EFNA5 NCOA1
